cartilage development
Canis lupus familiaris, Gene Ontology annotations

The process whose specific outcome is the progression of a cartilage element over time, from its formation to the mature structure. Cartilage elements are skeletal elements that consist of connective tissue dominated by extracellular matrix containing collagen type II and large amounts of proteoglycan, particularly chondroitin sulfate.

Identifier: GO:0051216
Synonyms: cartilage biogenesis; cartilage biosynthesis; cartilage element development; cartilage formation; cartilage organ development; chondrogenesis
Parent terms: is a animal organ development; part of skeletal system development; part of connective tissue development
Child terms with annotated genes: cartilage condensation (2); chondrocyte differentiation (23); cartilage development involved in endochondral bone morphogenesis (7); cartilage morphogenesis (1); chondroblast differentiation (2); articular cartilage development (3)
Aspect: biological process
Evidence codes: IBA biological aspect of ancestor; IEA electronic annotation; ISS sequence or structural similarity

Genes annotated directly (2):
- SOX9 (SRY-box transcription factor 9): involved in, ISS
- DDRGK1 (DDRGK domain containing 1): involved in, IBA; IEA

Genes annotated directly: involved in, IEA (14):
CREB3L2, FGFR3, GATA3, HES5, ITGB8, NFATC2, NOG, NPR2, SNORC, SULF1, SULF2, TGFBR2, TRIP11, ZBTB16

Further genes annotated to more specific terms (27):
ADAMTS12, ADAMTS7, ATF2, BMP4, BMPR1A, BMPR2, CCN3, CER1, EPYC, FGF4, GDF5, MUSTN1, NFIB, NPPC, OGN, OPTC, OSR1, OTOR, RUNX1, RUNX2, RUNX3, SLC26A2, STC1, TGFB1, TRPV4,
WNT2B, WNT5B
